# L-valine biosynthetic process

Organism: Xenopus tropicalis
Source: Gene Ontology annotations
Aspect: biological process
Evidence codes: IBA biological aspect of ancestor

The chemical reactions and pathways resulting in the formation of valine, 2-amino-3-methylbutanoic acid.

Genes annotated directly (1):
- hacl2 (2-hydroxyacyl-CoA lyase 2): involved in, IBA

Identifier: GO:0009099
Synonyms: valine anabolism; valine biosynthesis; valine formation; valine synthesis
Parent terms: is a pyruvate family amino acid biosynthetic process; is a branched-chain amino acid biosynthetic process
